decreased corpus callosum size
Mus musculus, Mouse Genome Informatics, Mammalian Phenotype annotations of single-gene genotypes

smaller thick bundle of nerve fibers comprising a commissural plate connecting the two cerebral hemispheres; it consists of contralateral axon projections that provides communications between the right and left cerebral hemispheres

Identifier: MP:0000781
Synonyms: decreased size of corpus callosum; reduced corpus callosum size; reduced size of corpus callosum
Parent terms: is a abnormal corpus callosum size

Genes whose perturbation gives this phenotype (51):
- Aff3 (AF4/FMR2 family, member 3): Aff3<tm1a(EUCOMM)Wtsi>/Aff3<tm1a(EUCOMM)Wtsi> PMID:33961779
- Akt3 (Akt serine/threonine kinase 3): Akt3<tm1Hem>/Akt3<tm1Hem> PMID:15930105
- Ank2 (ankyrin 2, brain): Ank2<tm1Bnt>/Ank2<tm1Bnt> PMID:9832558
- Ap4e1 (adaptor-related protein complex AP-4, epsilon 1): Ap4e1<tm1a(KOMP)Wtsi>/Ap4e1<tm1a(KOMP)Wtsi> PMID:23870131
- App (amyloid beta precursor protein): App<tm1Cwe>/App<tm1Cwe> PMID:10200318; App<tm2Cwe>/App<tm2Cwe> PMID:10200318
- Arhgap5 (Rho GTPase activating protein 5): Arhgap5<tm1Jset>/Arhgap5<tm1Jset> PMID:12015964
- Arid1b (AT-rich interaction domain 1B): Arid1b<em1Hzhu>/Arid1b<+> PMID:28695822
- Cdk5r1 (cyclin dependent kinase 5, regulatory subunit 1): Cdk5r1<tm1Lht>/Cdk5r1<tm1Lht> PMID:9010203; Cdk5r1<tm1Lht>/Cdk5r1<tm1Lht> PMID:20832057
- ckr (chakragati): ckr/ckr PMID:14709346
- Clip2 (CAP-GLY domain containing linker protein 2): Clip2<tm1.1Gal>/Clip2<tm1.1Gal> PMID:12195424; Clip2<tm1.1Gal>/Clip2<+> PMID:12195424
- Ctnnb1 (catenin beta 1): Ctnnb1<Bfc>/Ctnnb1<+> PMID:24614104
- Cul3 (cullin 3): Cul3<em1Limi>/Cul3<+> PMID:33727673
- Draxin (dorsal inhibitory axon guidance protein): Draxin<tm1Htnk>/Draxin<tm1Htnk> PMID:19150847; Draxin<tm1Htnk>/Draxin<+> PMID:19150847
- Eif4h (eukaryotic translation initiation factor 4H): Eif4h<Gt(Ex279)Byg>/Eif4h<Gt(Ex279)Byg> PMID:22234171
- Emx2 (empty spiracles homeobox 2): Emx2<tm1Pgr>/Emx2<tm1Pgr> PMID:9012509
- Fyn (Fyn proto-oncogene, Src family tyrosine kinase): Fyn<tm1Sor>/Fyn<tm1Sor> PMID:11245687
- Fzd3 (frizzled class receptor 3): Fzd3<tm1Nat>/Fzd3<tm1Nat> PMID:12351730
- Gfap (glial fibrillary acidic protein): Gfap<tm1Ldtk>/Gfap<tm1Ldtk> PMID:8893019
- Hfe (homeostatic iron regulator): Hfe<tm2Sly>/Hfe<tm2Sly> PMID:24439478
- hy1 (hydrocephalus 1): hy1/hy1
- Kif3b (kinesin family member 3B): Kif3b<tm1Noh>/Kif3b<+> PMID:31746486
- Map1b (microtubule-associated protein 1B): Map1b<tm1Prop>/Map1b<tm1Prop> PMID:11121433
- Map3k12 (mitogen-activated protein kinase kinase kinase 12): Map3k12<tm1Shir>/Map3k12<tm1Shir> PMID:17108173
- Mycbp2 (MYC binding protein 2, E3 ubiquitin protein ligase): Mycbp2<tm1.1Adia>/Mycbp2<tm1.1Adia> PMID:17901218
- Myt1l (myelin transcription factor 1-like): Myt1l<em1Jdd>/Myt1l<+> PMID:34614421
- Nipbl (NIPBL cohesin loading factor): Nipbl<Gt(RRS564)Byg>/Nipbl<+> PMID:19763162
- Npc1 (NPC intracellular cholesterol transporter 1): Npc1<m1N>/Npc1<m1N> PMID:11530237
- Pdzd8 (PDZ domain containing 8): Pdzd8<tm1b(EUCOMM)Wtsi>/Pdzd8<tm1b(EUCOMM)Wtsi> PMID:35227461
- Pfdn1 (prefoldin 1): Pfdn1<Gt(GTR1.3)1Rul>/Pfdn1<Gt(GTR1.3)1Rul> PMID:18566413
- Plaa (phospholipase A2, activating protein): Plaa<em1Pmi>/Plaa<em1Pmi> PMID:28413018
- Ppm1l (protein phosphatase 1 (formerly 2C)-like): Ppm1l<tm1Tkoba>/Ppm1l<tm1Tkoba> PMID:27680501
- Pycr2 (pyrroline-5-carboxylate reductase family, member 2): Pycr2<tm1.1Brre>/Pycr2<tm1.1Brre> PMID:32330411
- Robo1 (roundabout guidance receptor 1): Robo1<tm1.1Ljr>/Robo1<tm1.1Ljr> PMID:16690755
- Rpgrip1l (Rpgrip1-like): Rpgrip1l<tm1Urt>/Rpgrip1l<tm1Urt> PMID:17558409
- Shtn1 (shootin 1): Shtn1<tm1Nngk>/Shtn1<tm1Nngk> PMID:30082022
- Slc12a6 (solute carrier family 12, member 6): Slc12a6<tm1.1Garo>/Slc12a6<tm1.1Garo> PMID:22423107
- Slc33a1 (solute carrier family 33 (acetyl-CoA transporter), member 1): Slc33a1<tm1.1Lpu>/Slc33a1<+> PMID:24828632
- Sox2 (SRY (sex determining region Y)-box 2): Sox2<tm2Skn>/Sox2<tm3Skn> PMID:15240551
- Spock3 (sparc/osteonectin, cwcv and kazal-like domains proteoglycan 3): Spock3<Tg(lacZ)78-8Tyama>/Spock3<Tg(lacZ)78-8Tyama> PMID:25138526
- Suz12 (SUZ12 polycomb repressive complex 2 subunit): Suz12<tm1Xmir>/Suz12<+> PMID:19535498
- Svbp (small vasohibin binding protein): Svbp<em1Mjom>/Svbp<em1Mjom> PMID:31363758
- Thoc2 (THO complex 2): Thoc2<em1Gecz>/Y PMID:38331934
- tmgc6: tmgc6/tmgc6
- tmm: tmm/tmm PMID:22455839
- Trappc9 (trafficking protein particle complex 9): Trappc9<tm1a(EUCOMM)Wtsi>/Trappc9<tm1a(EUCOMM)Wtsi> PMID:32877400
- Trim67 (tripartite motif-containing 67): Trim67<tm1.2Slgu>/Trim67<tm1.2Slgu> PMID:29911180
- Ulk4 (unc-51-like kinase 4): Ulk4<tm1a(KOMP)Wtsi>/Ulk4<tm1a(KOMP)Wtsi> PMID:24284070
- Usp14 (ubiquitin specific peptidase 14): Usp14<ax-J>/Usp14<ax-J> PMID:5855800
- Wasf1 (WASP family, member 1): Wasf1<Gt(VICTR37)1Kwak>/Wasf1<Gt(VICTR37)1Kwak> PMID:12716942
- Zdhhc9 (zinc finger, DHHC domain containing 9): Zdhhc9<tm1Lex>/Y PMID:29944857
- Zic2 (zinc finger protein of the cerebellum 2): Zic2<tm1Jaru>/Zic2<+> PMID:22355535
